Organism: Mus musculus
Source: Gene Ontology annotations
Aspect: biological process
Evidence codes: IEA electronic annotation; ISO sequence orthology

Genes annotated directly (2):
- Cav3 (caveolin 3): involved in, IEA; ISO
- Mfn2 (mitofusin 2): involved in, ISO

GO term: negative regulation of sarcomere organization
Any process that decreases the rate, frequency or extent of myofibril assembly by organization of muscle actomyosin into sarcomeres. The sarcomere is the repeating unit of a myofibril in a muscle cell, composed of an array of overlapping thick and thin filaments between two adjacent Z discs.
Identifier: GO:0060299
Synonyms: negative regulation of sarcomere organisation
Parent terms: is a negative regulation of cell development; is a negative regulation of cytoskeleton organization; is a regulation of sarcomere organization; is a negative regulation of organelle assembly; is a negative regulation of supramolecular fiber organization
Regulates: negatively regulates sarcomere organization
